Fanconi anemia complementation group D1
Homo sapiens, GenCC gene-disease validity submissions

Identifier: MONDO:0011584

Genes (1):
- BRCA2 (BRCA2 DNA repair associated): definitive (autosomal recessive, Ambry Genetics); definitive (autosomal recessive, ClinGen) PMID:11861370 PMID:12065746; strong (autosomal recessive, Labcorp Genetics (formerly Invitae)) PMID:12065746 PMID:12228710; definitive (autosomal recessive, G2P) PMID:12065746 PMID:14670928; 1 more
